Module: erythrocyte differentiation (M173)
Species: Homo sapiens
Database: Blood transcription modules (Li and others, 2014)

Genes (14):
TRIM10, ETV1, HMBS, FHL2, LYL1, DMD, FEV, NTF3, EPB42, MYH10, BPGM, GFRA3, KLF1, GATA1
